Transcription factor: ETV7 (ETS variant transcription factor 7)
Species: Homo sapiens
Database: ChEA3, GTEx co-expression library
Content: the 300 genes whose expression follows the factor's most closely across GTEx samples

Co-expressed genes (300):
TAP1, FAM110A, TET3, TNFRSF18, HLA-DQB2, KCNK7, KLC3, DMKN, LY6G6C, ACER1, GJB4, SAPCD1, ALOXE3, LINC02247, OTULIN, THEM5, CDCA4, RNF227, SERPINA12, SDR42E1, SLC35F2, WFDC5, HS3ST6, GJB3, KRT80,
DDB2, EFNA4, NIPAL4, BPIFC, SBSN, POU2F3, TLCD3A, LIPM, RPS6KB2, ALOX12B, PSAPL1, TMPRSS13, SERPINB8, ATP7A, TINCR, KRTDAP, SLC46A2, KPLCE, SDR9C7, POF1B, KLK5, TGM5, SERPINB7, ABCA12, XKRX,
TMEM45A, TUFT1, STARD5, NKPD1, LORICRIN, LYPD5, DEGS1, IL37, RDH12, CDSN, ADGRF4, LGALS7, ASPRV1, CTNNBIP1, BLMH, ETV3, UNC93A, LGALSL, SLC39A2, KPRP, NOD2, EFNA3, KRT10, AADACL2, ARHGEF5,
TREX2, GSDMA, CASP14, RCC2, KDM2B, ADGRF2P, KRT1, LCE2B, PKP1, CLEC2A, KLK7, PNPLA1, LIPK, GATA3, TREX1, CENPP, PRKD2, ASCL2, FOXN1, TP53, COL17A1, CYP4F22, PLA2G4E, PLA2G4F, CALML5,
DSG1, DSC1, IGFL3, METRNL, GAN, SACK1G, LCE1C, IFFO2, IL36RN, PERP, KRT23, KLRF2, REEP4, CLDN1, LYPD6B, IL36B, EPHX3, BARD1, TFAP2A, HOXC13-AS, LINC01550, LCE1A, LCE1B, ABHD12B, HOPX,
DLX3, DSC3, SERPINB5, LAMTOR4, NECTIN4, C3orf52, LINC00640, TEC, GAL3ST4, SACK1C, FLG2, PARD6G, ANKRD35, IL20RB, ZNF750, KRT77, DLX5, DEGS2, CERS3, BNIPL, C5orf46, LCE2C, CD1A, UGT3A2, LCE5A,
ELL3, PLA2G2F, ATP6V1C2, SH3BP2, RNF39, EDDM13, PPP1R13L, TUT7, JUP, SP6, CARD14, CD44, LINC01805, DSP, HCP5, LCE6A, FLG, GCSAM, TRIM29, CDHR1, MPZL3, SPTLC3, CD207, XCR1, LTB4R2,
TRAFD1, GJB5, ANO9, ZBTB7B, RPLP1, KLF4, SACK1B, AP5Z1, MTA2, STK24, ADAT3, EXPH5, TAP2, CAMSAP3, TMEM154, SNRPB, APRT, BICD2, MLANA, RAPGEFL1, GATAD2A, RAB38, IL20RA, N4BP1, IL17RE,
IL38, IRF6, LCE1F, LAMB4, KRT14, CAPNS2, TP63, NLRP10, LCE2D, IGFL2, IL36R, RORA, TBC1D10A, CCL27, LCE4A, INAVA, PKP3, PGLYRP3, CCDC137, SDR16C5, FBL, CBLC, GM2A, APEX2, MYCL,
LINC01527, SH2D3A, BCL2L10, PGLYRP4, C6orf15, SPPL3, PTBP3, SLC12A9-AS1, OVCH2, ARF6, OVOL1-AS1, PLA2G4E-AS1, SDC1, LCE2A, TEN1, ACAD9, PSMB8, PHLDB3, RHBDF2, MIR210HG, FGF22, WNT16, SPTSSB, ACBD3-AS1, MIDEAS,
LRP4-AS1, LTB4R, TFAP2C, REL, MGME1, WNT3, RDH13, TNS4, LRIT2, AHNAK2, TRIM35, SH3BP1, AATBC, EPHB3, ZNF296, LINC02560, RPL18A, PGAP2, KREMEN2, TMEM86A, LINC00681, IDE, NDEL1, DGKA, OR5P3,
CHMP4C, GPRIN2, C2CD4D, KLHL18, SERPINB12, DGUOK-AS1, IRF7, TYR, SMAD5-AS1, VAV3, INKA1, EIF6, IPPK, RFC2, ACVR1B, DAPL1, ELOVL4, RPS19, HR, RIPK2, MLIP-IT1, GLTP, WNT7B, PLEKHF2, CASZ1
